# ciliary rootlet

Organism: Gallus gallus
Source: Gene Ontology annotations
Aspect: cellular component
Evidence codes: IEA electronic annotation

A cytoskeleton-like structure, originating from the basal body at the proximal end of a cilium, and extending proximally toward the cell nucleus. Rootlets are typically 80-100 nm in diameter and contain cross striae distributed at regular intervals of approximately 55-70 nm.

Genes annotated directly: located in, IEA (4):
CROCC, DFNB59, KIF5B, PSEN1

Identifier: GO:0035253
Synonyms: cilial rootlet; cilium rootlet
Parent terms: is a cellular anatomical structure; part of cytoskeleton; part of cilium
